Organism: Homo sapiens
Source: Gene Ontology annotations
Aspect: molecular function
Evidence codes: IBA biological aspect of ancestor; IDA direct assay; IEA electronic annotation; TAS traceable author statement

Genes annotated directly (2):
- PTH1R: enables, IDA PMID:19674967; IDA (part of adenylate cyclase-activating G protein-coupled receptor signaling pathway) PMID:30975883; IDA (has input GNAS; part of adenylate cyclase-activating G protein-coupled receptor signaling pathway) PMID:35932760; IDA PMID:8397094; 3 more
- PTH2R: enables, TAS PMID:7797535; IBA

GO term: parathyroid hormone receptor activity
Combining with parathyroid hormone to initiate a change in cell activity.
Identifier: GO:0004991
Parent terms: is a G protein-coupled receptor activity
